PI4KA (Homo sapiens): relations recorded in curated interaction databases

PI4KA interacts with A2ML1 (IntAct/BioGRID) [PMID 28514442]; ADH7 (IntAct/BioGRID) [PMID 28514442]; AKAP1 (BioGRID) [PMID 34079125]; ANAPC2 (BioGRID) [PMID 34079125]; ANKRD55 (BioGRID) [PMID 31620119]; APLNR (BioGRID) [PMID 33961781]; ARF6 (BioGRID) [PMID 34079125, 35844135]; BAG6 (IntAct/BioGRID) [PMID 26496610]; C11orf52 (BioGRID) [PMID 34079125]; C2orf50 (BioGRID) [PMID 33961781]; C3orf18 (BioGRID) [PMID 33961781]; C5AR2 (IntAct/BioGRID) [PMID 28514442]; C8orf33 (IntAct/BioGRID) [PMID 21900206]; C9orf163 (BioGRID) [PMID 33961781]; CA14 (IntAct/BioGRID) [PMID 26186194, 28514442, 33961781]; CACNG4 (BioGRID) [PMID 33961781]; CALML3 (IntAct/BioGRID) [PMID 28514442]; CCDC8 (BioGRID) [PMID 24711643]; CCNF (BioGRID) [PMID 36114006]; CD226 (BioGRID) [PMID 33961781]; CD244 (BioGRID) [PMID 26186194]; CD274 (BioGRID) [PMID 26186194, 36376293]; CD4 (HPRD) [PMID 8246987]; CD63 (HPRD) [PMID 9360995]; CD7 (HPRD) [PMID 12594831].
PI4KA interacts with CD79B (IntAct/BioGRID) [PMID 28514442]; CD81 (HPRD) [PMID 9360995]; CD83 (IntAct/BioGRID) [PMID 28514442, 33961781]; CDC42 (BioGRID) [PMID 31871319]; CDH1 (BioGRID) [PMID 25468996]; CDSN (IntAct/BioGRID) [PMID 28514442]; CFTR (IntAct) [PMID 26618866, 36012204]; CHRM3 (IntAct/BioGRID) [PMID 28514442, 33961781]; CLEC16A (BioGRID) [PMID 36538041]; CNR2 (IntAct/BioGRID) [PMID 31616248]; COPZ1 (BioGRID) [PMID 35271311]; CRYAB (IntAct/BioGRID) [PMID 28514442]; CRYBB3 (BioGRID) [PMID 33961781]; CUL3 (BioGRID) [PMID 35563538]; CUL4A (BioGRID) [PMID 30945288, 32235678]; DCAF6 (BioGRID) [PMID 36688959]; DGCR2 (BioGRID) [PMID 33961781]; DNAJB8 (BioGRID) [PMID 33957083]; DNAJC21 (BioGRID) [PMID 33957083]; DNAJC5 (BioGRID) [PMID 33957083]; DNAJC7 (BioGRID) [PMID 33957083]; DSC2 (IntAct/BioGRID) [PMID 28514442]; DSG1 (IntAct/BioGRID) [PMID 28514442]; DUSP14 (IntAct/BioGRID) [PMID 28514442]; EBAG9 (BioGRID) [PMID 34079125].
PI4KA interacts with ECM1 (IntAct/BioGRID) [PMID 28514442]; EEF1AKMT3 (BioGRID) [PMID 33961781]; EFR3A (BioGRID) [PMID 35271311]; EFR3B (BioGRID) [PMID 35271311]; EGLN3 (BioGRID) [PMID 26972000]; EPB41L4A (BioGRID) [PMID 34079125]; EPHB2 (IntAct/BioGRID) [PMID 35384245]; ESR1 (IntAct/BioGRID) [PMID 31527615]; ESR2 (IntAct/BioGRID) [PMID 25604459, 29509190]; EVA1C (BioGRID) [PMID 33961781]; EVPL (IntAct/BioGRID) [PMID 28514442]; EZR (BioGRID) [PMID 34079125]; F2RL1 (BioGRID) [PMID 33961781]; FAM174A (IntAct/BioGRID) [PMID 28514442, 33961781]; FGFR3 (IntAct/BioGRID) [PMID 35384245]; FKBP5 (BioGRID) [PMID 35271311]; FLG (IntAct/BioGRID) [PMID 28514442]; FLOT1 (BioGRID) [PMID 34079125]; FLT1 (IntAct/BioGRID) [PMID 35384245]; FLT3 (IntAct/BioGRID) [PMID 35384245]; FN1 (IntAct/BioGRID) [PMID 19738201]; FOXL1 (IntAct/BioGRID) [PMID 25609649]; FPR1 (BioGRID) [PMID 33961781]; GCLM (BioGRID) [PMID 33961781]; GJA1 (BioGRID) [PMID 34079125].
PI4KA interacts with GPR182 (BioGRID) [PMID 33961781]; GPR45 (BioGRID) [PMID 33961781]; GPR55 (BioGRID) [PMID 33961781]; HAL (IntAct/BioGRID) [PMID 28514442]; HARS1 (BioGRID) [PMID 22939629]; HAX1 (BioGRID) [PMID 32877691]; HLA-B (IntAct/BioGRID) [PMID 26186194, 28514442, 33961781]; HLA-C (BioGRID) [PMID 26186194, 33961781]; HRAS (BioGRID) [PMID 30442766, 30639242]; HYCC1 (BioGRID) [PMID 33961781, 35271311]; HYCC2 (BioGRID) [PMID 35271311]; IGF1R (IntAct/BioGRID) [PMID 35384245]; ILVBL (BioGRID) [PMID 33961781]; INF2 (BioGRID) [PMID 33961781]; ITGA3 (HPRD) [PMID 9360995]; ITGA4 (BioGRID) [PMID 22623428]; ITGB1 (HPRD) [PMID 9360995]; IVL (IntAct/BioGRID) [PMID 28514442]; JUP (IntAct/BioGRID) [PMID 28514442]; KIF14 (BioGRID) [PMID 31586073]; KLK5 (IntAct/BioGRID) [PMID 28514442]; KLK7 (IntAct/BioGRID) [PMID 28514442]; KRAS (BioGRID) [PMID 30442766, 30639242, 34079125]; LAMTOR1 (BioGRID) [PMID 34079125]; LCK (BioGRID) [PMID 8246987, 34079125].
PI4KA interacts with LIMK1 (IntAct/BioGRID) [PMID 32707033]; LMBR1L (BioGRID) [PMID 31073040]; LORICRIN (IntAct/BioGRID) [PMID 28514442]; LRRC31 (BioGRID) [PMID 33005030]; LYN (BioGRID) [PMID 34079125]; MAD2L2 (BioGRID) [PMID 30154076]; MAP4K1 (IntAct/BioGRID) [PMID 32707033]; MARCKS (BioGRID) [PMID 34079125]; MED20 (IntAct/BioGRID) [PMID 25281560]; MED4 (IntAct/BioGRID) [PMID 25281560]; MFSD4A (BioGRID) [PMID 33961781]; MKI67 (IntAct/BioGRID) [PMID 26949251]; MRPL1 (IntAct/BioGRID) [PMID 26496610]; MRPL44 (IntAct/BioGRID) [PMID 21900206]; MTNR1B (IntAct/BioGRID/HPRD) [PMID 17215244, 26514267]; MYC (BioGRID) [PMID 29467282]; NCCRP1 (IntAct/BioGRID) [PMID 28514442]; NDUFA4 (BioGRID) [PMID 27499296]; NDUFAF8 (BioGRID) [PMID 27499296]; NEFH (IntAct/BioGRID) [PMID 28514442]; NEURL4 (IntAct) [PMID 29426014]; NOLC1 (BioGRID) [PMID 29999490]; NPTN (BioGRID) [PMID 33961781]; NPY2R (IntAct/BioGRID) [PMID 28514442, 33961781]; NRAS (BioGRID) [PMID 30442766].
PI4KA interacts with NTRK1 (BioGRID) [PMID 25921289]; NUP43 (BioGRID) [PMID 37689310]; NUPR1 (BioGRID) [PMID 32780723]; OCLN (BioGRID) [PMID 34079125]; OPALIN (BioGRID) [PMID 33961781]; OPRM1 (IntAct/BioGRID) [PMID 28514442, 33961781]; P2RY10 (BioGRID) [PMID 33961781]; P2RY8 (BioGRID) [PMID 33961781]; PGRMC1 (BioGRID) [PMID 31067491]; PI4KAP1 (IntAct/BioGRID) [PMID 28514442, 33961781]; PI4KAP2 (BioGRID) [PMID 33961781]; PITPNA (HPRD) [PMID 7761838]; PKN3 (IntAct/BioGRID) [PMID 32707033]; PLBD1 (IntAct/BioGRID) [PMID 28514442]; PLEKHA4 (BioGRID) [PMID 31091453]; PLEKHG7 (BioGRID) [PMID 33961781]; POF1B (IntAct/BioGRID) [PMID 28514442]; PPP3CB (IntAct/BioGRID) [PMID 27880917]; PPP3CC (IntAct/BioGRID) [PMID 27880917]; PROKR1 (BioGRID) [PMID 33961781]; PTGES3 (BioGRID) [PMID 35271311]; PXN (BioGRID) [PMID 34079125]; RAB11A (BioGRID) [PMID 34079125]; RAB2A (BioGRID) [PMID 34079125]; RAB35 (BioGRID) [PMID 34079125].
PI4KA interacts with RAB7A (BioGRID) [PMID 34432599]; RAB9A (BioGRID) [PMID 34079125]; RAC1 (BioGRID) [PMID 31871319]; RAC2 (BioGRID) [PMID 31871319]; RAC3 (BioGRID) [PMID 31871319]; RGS20 (IntAct/BioGRID) [PMID 28514442]; RHOA (BioGRID) [PMID 31871319]; RHOB (BioGRID) [PMID 31871319, 34079125]; RHOC (BioGRID) [PMID 31871319]; RHOD (BioGRID) [PMID 31871319]; RHOF (BioGRID) [PMID 31871319]; RHOG (BioGRID) [PMID 31871319]; RHOH (BioGRID) [PMID 31871319]; RHOJ (BioGRID) [PMID 31871319]; RHOQ (BioGRID) [PMID 31871319]; RHOU (BioGRID) [PMID 31871319]; RHOV (BioGRID) [PMID 31871319]; RNASE7 (IntAct/BioGRID) [PMID 28514442]; RND2 (BioGRID) [PMID 31871319]; RND3 (BioGRID) [PMID 31871319]; RNF123 (BioGRID) [PMID 29676528]; S100A9 (IntAct/BioGRID) [PMID 28514442]; S1PR4 (BioGRID) [PMID 33961781]; SBSN (IntAct/BioGRID) [PMID 28514442]; SDC2 (IntAct/BioGRID) [PMID 28514442].
PI4KA interacts with SDR9C7 (IntAct/BioGRID) [PMID 28514442]; SERPINA12 (IntAct/BioGRID) [PMID 28514442]; SERPINB13 (IntAct/BioGRID) [PMID 28514442]; SERPINB2 (IntAct/BioGRID) [PMID 28514442]; SERPINB7 (IntAct/BioGRID) [PMID 28514442]; SMARCB1 (IntAct/BioGRID) [PMID 34591612]; SNX27 (BioGRID) [PMID 34315543]; SNX9 (BioGRID) [PMID 17242350]; SOHLH1 (BioGRID) [PMID 33961781]; SORT1 (IntAct/BioGRID) [PMID 26496610]; SOX2 (BioGRID) [PMID 34732716]; SPN (BioGRID) [PMID 33961781]; STAU1 (BioGRID) [PMID 30948266]; STRN4 (IntAct/BioGRID/HPRD) [PMID 16169070]; STX7 (BioGRID) [PMID 34079125]; SULT1C4 (BioGRID) [PMID 33961781]; SYNCRIP (IntAct/BioGRID) [PMID 26496610]; TCOF1 (BioGRID) [PMID 29999490]; TESK2 (IntAct/BioGRID) [PMID 32707033]; TGM1 (IntAct/BioGRID) [PMID 28514442]; TGOLN2 (IntAct/BioGRID) [PMID 26186194, 28514442, 33961781]; TNNT1 (IntAct/BioGRID) [PMID 21900206]; TOP3B (BioGRID) [PMID 35748872]; TRIM25 (BioGRID) [PMID 29117863]; TRIM67 (BioGRID) [PMID 36215168].
PI4KA interacts with TTC7A (BioGRID) [PMID 35271311]; TTC7B (BioGRID) [PMID 33961781, 35271311]; TUBA1A (IntAct) [PMID 27291054]; TUBB3 (IntAct) [PMID 27291054]; TYMP (IntAct/BioGRID) [PMID 28514442]; UBR4 (IntAct/BioGRID) [PMID 28514442]; VCAM1 (IntAct/BioGRID) [PMID 19738201, 22623428]; VIRMA (BioGRID) [PMID 29507755]; VSIG4 (BioGRID) [PMID 33961781]; YWHAG (IntAct/BioGRID) [PMID 36931259]; YWHAH (IntAct/BioGRID) [PMID 36931259]; ZBTB18 (IntAct) [PMID 35800763]; ZDHHC5 (IntAct) [PMID 31402609]; ZFPL1 (BioGRID) [PMID 34079125]; ZRANB1 (BioGRID) [PMID 35944360].
PI4KA is in a complex with ACTB (CORUM) [PMID 11707406]; ACTN4 (CORUM) [PMID 11707406]; GSPT2 (CORUM) [PMID 26571211]; HSP90AB1 (CORUM) [PMID 11707406]; HSPA1A (CORUM) [PMID 11707406]; HSPA8 (CORUM) [PMID 11707406]; HYCC1 (CORUM) [PMID 26571211]; ITGB2 (CORUM) [PMID 11707406]; LAMA3 (CORUM) [PMID 11707406]; MPP3 (CORUM) [PMID 11707406]; P2RX7 (CORUM) [PMID 11707406]; PTPRB (CORUM) [PMID 11707406]; SVIL (CORUM) [PMID 11707406]; TTC7B (CORUM) [PMID 26571211].